Gene set: PMC5433029 F1
Species: Homo sapiens
Database: Enrichr library PFOCR Pathways 2023
Study: PMC5433029
Set type: genes read from a pathway figure of a published paper
Resource: https://pfocr.wikipathways.org/

Genes (9):
- ADAM10 (ADAM metallopeptidase domain 10)
- ADAMTS5 (ADAM metallopeptidase with thrombospondin type 1 motif 5)
- HES1 (hes family bHLH transcription factor 1)
- IL33R (interleukin 33 receptor)
- JAG1 (jagged canonical Notch ligand 1)
- MMP13 (matrix metallopeptidase 13)
- NOTCH1 (notch receptor 1)
- NOTCH2 (notch receptor 2)
- RBPJ (recombination signal binding protein for immunoglobulin kappa J region)
